GO term: regulation of defense response to virus
Species: Sus scrofa
Database: Gene Ontology annotations
Description: Any process that modulates the frequency, rate or extent of the antiviral response of a cell or organism.
Identifier: GO:0050688
Synonyms: regulation of antiviral response
Parent terms: is a regulation of response to biotic stimulus; is a regulation of defense response; is a regulation of response to external stimulus
Regulates: regulates defense response to virus
Child terms with annotated genes: negative regulation of defense response to virus (8); regulation of defense response to virus by host (22)
Aspect: biological process
Evidence codes: IEA electronic annotation

Genes annotated directly (2):
- HERC5 (HECT and RLD domain containing E3 ubiquitin protein ligase 5): involved in, IEA
- TRAF3 (TNF receptor associated factor 3): involved in, IEA

Further genes annotated to more specific terms (28):
- IL23R (interleukin 23 receptor)
- DTX3L (deltex E3 ubiquitin ligase 3L)
- TOMM70 (translocase of outer mitochondrial membrane 70)
- SIN3A (SIN3 transcription regulator family member A)
- PPM1B (protein phosphatase, Mg2+/Mn2+ dependent 1B)
- ILRUN (inflammation and lipid regulator with UBA-like and NBR1-like domains)
- MMP12 (matrix metallopeptidase 12)
- RIGI (RNA sensor RIG-I)
- PTPN22 (protein tyrosine phosphatase non-receptor type 22)
- HSP90AA1 (heat shock protein 90 alpha family class A member 1)
- IL12B (interleukin 12B)
- RNF26 (ring finger protein 26)
- IFNLR1 (interferon lambda receptor 1)
- RNF216 (ring finger protein 216)
- TRIM6 (tripartite motif containing 6)
- TRIM44 (tripartite motif containing 44)
- LOC102165807 (E3 ubiquitin-protein ligase Itchy homolog)
- IL23A (interleukin 23 subunit alpha)
- ZDHHC1 (zinc finger DHHC-type containing 1)
- ATG5 (autophagy related 5)
- STING1 (stimulator of interferon response cGAMP interactor 1)
- CGAS (cyclic GMP-AMP synthase)
- SELENOK (selenoprotein K)
- TARBP2 (TARBP2 subunit of RISC loading complex)
- PARP9 (poly(ADP-ribose) polymerase family member 9)
- MAVS (mitochondrial antiviral signaling protein)
- MUL1 (mitochondrial E3 ubiquitin protein ligase 1)
- IFT54 (intraflagellar transport 54)
